abdominal 3 neuroblast NB5-2
Drosophila melanogaster, FlyBase phenotype annotations (phenotypic class, or the anatomical structure affected)

Any neuroblast NB5-2 (FBbt:00001376) that is part of some abdominal segment 3 (FBbt:00000024).

Identifier: FBbt:00003611
Synonyms: A3 neuroblast 6; A3 neuroblast NB5-2; abdominal 3 neuroblast 6; abdominal 3 neuroblast NB5-2; abdominal 3 ventro-medial neuroblast; neuroblast 6 of abdominal segment 3
Parent terms: is a abdominal neuroblast NB5-2; is a anterior abdominal neuroblast; part of abdominal segment 3

Genes whose perturbation gives this phenotype (1):
- mud (mushroom body defect): mud<2> PMID:8313986
